Disease: Intestinal Neoplasms
Species: Homo sapiens
Database: Comparative Toxicogenomics Database
Identifier: MESH:D007414

Marker or mechanism genes (13):
- APC (APC regulator of Wnt signaling pathway): PMID 14706516, 16962818, 19092804, 26335331, 27840820
- BAX (BCL2 associated X, apoptosis regulator): PMID 12663524
- BCL2 (BCL2 apoptosis regulator): PMID 10223192
- CDKN1A (cyclin dependent kinase inhibitor 1A): PMID 11535846, 12468628
- CDKN1B (cyclin dependent kinase inhibitor 1B): PMID 24185511
- COPA (coat protein complex I subunit alpha): PMID 42286202
- CTNNB1 (catenin beta 1): PMID 10223192
- KCNQ1 (potassium voltage-gated channel subfamily Q member 1): PMID 23975432
- MUC2 (mucin 2, oligomeric mucus/gel-forming): PMID 12468628
- NR1H4 (nuclear receptor subfamily 1 group H member 4): PMID 23178280
- PRKCA (protein kinase C alpha): PMID 11983831
- PRKCD (protein kinase C delta): PMID 11983831
- XPA (XPA, DNA damage recognition and repair factor): PMID 16962818

Therapeutic target genes (1):
- CDKN1A (cyclin dependent kinase inhibitor 1A): PMID 11535846, 12468628
